microRNA set: GO0001824 blastocyst development
Species: Homo sapiens
Database: miEAA, miRWalk GO mature

microRNAs (37):
- hsa-let-7a-5p
- hsa-let-7b-5p
- hsa-let-7d
- hsa-let-7d-5p
- hsa-let-7e
- hsa-let-7g
- hsa-let-7i
- hsa-miR-101-3p
- hsa-miR-124-3p
- hsa-miR-128-3p
- hsa-miR-145-5p
- hsa-miR-155-5p
- hsa-miR-15a-5p
- hsa-miR-181a-5p
- hsa-miR-186-5p
- hsa-miR-193b-3p
- hsa-miR-196a-5p
- hsa-miR-21-5p
- hsa-miR-222-3p
- hsa-miR-23a-3p
- hsa-miR-24-3p
- hsa-miR-26b-5p
- hsa-miR-29a-3p
- hsa-miR-29b-3p
- hsa-miR-30a-5p
- hsa-miR-331-3p
- hsa-miR-335-5p
- hsa-miR-34a-5p
- hsa-miR-455-3p
- hsa-miR-484
- hsa-miR-7-5p
- hsa-miR-877-3p
- hsa-miR-877-5p
- hsa-miR-9-5p
- hsa-miR-92a-3p
- hsa-miR-93-3p
- hsa-miR-93-5p
